Proteles cristata: curated Gene Ontology annotations
Source: UniProt-GOA
Evidence codes: ISS sequence or structural similarity

mitochondrial inner membrane (cellular component, GO:0005743)
- MT-CYB (Cytochrome b): located in, ISS
